GO term: negative regulation of immature T cell proliferation
Species: Rattus norvegicus
Database: Gene Ontology annotations
Description: Any process that stops, prevents, or reduces the frequency, rate or extent of immature T cell proliferation.
Identifier: GO:0033087
Parent terms: is a regulation of immature T cell proliferation; is a negative regulation of T cell proliferation
Regulates: negatively regulates immature T cell proliferation
Child terms with annotated genes: negative regulation of immature T cell proliferation in thymus (5)
Aspect: biological process
Evidence codes: IMP mutant phenotype

Genes annotated directly (1):
- Gnrh1 (gonadotropin releasing hormone 1): involved in, IMP PMID:11092955

Further genes annotated to more specific terms (5):
- Bmp4 (bone morphogenetic protein 4)
- Cdkn2a (cyclin-dependent kinase inhibitor 2A)
- Erbb2 (erb-b2 receptor tyrosine kinase 2)
- Ihh (Indian hedgehog signaling molecule)
- Tmem131l (transmembrane 131 like)
